# polynucleotide 5'-phosphatase activity

Organism: Dictyostelium discoideum
Source: Gene Ontology annotations
Aspect: molecular function
Evidence codes: IEA electronic annotation

Catalysis of the reaction: a 5'-phosphopolynucleotide + H2O = a polynucleotide + phosphate.

Genes annotated directly (1):
- DDB_G0289199 (hypothetical protein): enables, IEA

Further genes annotated to more specific terms (1):
- DDB_G0269278 (hypothetical protein)

Identifier: GO:0004651
Parent terms: is a phosphatase activity
Child terms with annotated genes: mRNA 5'-diphosphatase activity (1); mRNA 5'-triphosphate monophosphatase activity (1)
